Disease: focal segmental glomerulosclerosis 6
Species: Homo sapiens
Database: GenCC gene-disease validity submissions
Identifier: MONDO:0013589

Genes (1):
- MYO1E (myosin IE): strong (autosomal recessive, Ambry Genetics); strong (autosomal recessive, Labcorp Genetics (formerly Invitae)) PMID:19005011 PMID:21756023; strong (autosomal recessive, PanelApp Australia) PMID:21756023 PMID:23977349
